cellular response to antibiotic
Bos taurus, Gene Ontology annotations

Any process that results in a change in state or activity of a cell (in terms of movement, secretion, enzyme production, gene expression, etc.) as a result of an antibiotic stimulus. An antibiotic is a chemical substance produced by a microorganism which has the capacity to inhibit the growth of or to kill other microorganisms.

Identifier: GO:0071236
Parent terms: is a response to antibiotic; is a cellular response to chemical stimulus
Child terms with annotated genes: cellular response to trichostatin A (1)
Aspect: biological process
Evidence codes: IEA electronic annotation; ISS sequence or structural similarity

Genes annotated directly (1):
- CRIP1 (cysteine rich protein 1): involved in, ISS; IEA

Further genes annotated to more specific terms (1):
MEF2C
